microRNA set: TGFA
Species: Homo sapiens
Database: miEAA, NPInter mature

microRNAs (21):
- hsa-miR-122-3p
- hsa-miR-1269a
- hsa-miR-1304-5p
- hsa-miR-218-1-3p
- hsa-miR-3115
- hsa-miR-3119
- hsa-miR-3134
- hsa-miR-3166
- hsa-miR-34b-3p
- hsa-miR-370-3p
- hsa-miR-4254
- hsa-miR-4279
- hsa-miR-429
- hsa-miR-449c-3p
- hsa-miR-490-3p
- hsa-miR-505-3p
- hsa-miR-545-3p
- hsa-miR-548d-3p
- hsa-miR-619-3p
- hsa-miR-623
- hsa-miR-629-3p
